Organism: Schizosaccharomyces pombe
Source: PomBase single-locus phenotype annotations

Genes whose perturbation gives this phenotype (3):
- erg5 (C-22 sterol desaturase Erg5): erg5delta (deletion, Substance quantification) PMID:18310029
- erg4 (C-24(28) sterol reductase Erg4): erg4delta (deletion, Substance quantification) PMID:18310029; erg4delta (deletion, Substance quantification) PMID:23145048
- erg6 (sterol 24-C-methyltransferase Erg6): erg6delta (deletion, Substance quantification) PMID:18310029

Phenotype: ergosterol absent from cell
A cell phenotype observed in the vegetative growth phase of the life cycle in which the amount of ergosterol measured in a cell is too low to detect.
Identifier: FYPO:0002313
Synonyms: ergosterol absent from cell during vegetative growth
Parent terms: is a substance absent from cell during vegetative growth; is a decreased cellular ergosterol level
